FUBP3 (far upstream element binding protein 3)
Homo sapiens, ChIP-Atlas target genes

Method: ChIP-seq peaks within 1 kb of the transcription start site, averaged over public experiments; at most 1,000 genes are listed

Genes ranked by mean peak score (1000):
NPAS4 XKR7 IQSEC3 MTRNR2L2 MTRNR2L8 HTR5A CELSR3 RAB37 INSM2 GLRA1 L1CAM RANBP3 ABCC6 CHGB BARHL1 CPLX2 SCRT1 EPHA10 NTSR2 IRF9 SCRT2 LHFPL5 CHRNB2 STX16 STAT3
MFF SNAP25 SRRM3 MTF2 WDR35 METTL9 ENOSF1 RABGGTA LRRC59 IPO4 MOB4 H4C12 ANKRD36 HEMK2 PMS2 NRL DCAF11 AIMP2 RWDD1 RBM28 PET117 KAT14 NOL7 DCP1A HEATR5A
NHLRC1 SCFD1 NPPB WASHC2C HPCA HES3 CCDC92B PLEKHM3 LEMD3 RNF130 GRM1 DDX1 SLC45A4 DHRS4L2 MDP1 INTS12 GSTCD RTF2 HECTD1 TMEM242 CWC25 UNC80 MMP24 DTD2 ZNF341
CDIP1 GTF3C3 NEURL2 KCNK12 CTSA EIF4A3 ZNF337 POLR3E POLR2C SLC35A3 CASC3 TMEM230 NUF2 MAPK8IP2 ANK1 WDR74 TBL3 SNRPB NSFL1C NDUFAF5 ESF1 LRRC37A3 ABCA3 SLC7A6OS PRMT7
ACTR5 TIGD1 RAB5IF EIF4E2 STAT1 SLC25A13 EFTUD2 DNAAF19 MED23 AATF CCDC88A MRPL53 LAMP1 DPY19L4 KATNA1 TM9SF1 LUC7L EAPP NOC3L HBQ1 ATAD2B YARS1 USP14 S100PBP ZNF23
TTI2 PEX3 ADAT2 DNAJC11 GMCL1 FAM227B DTWD1 PIK3R3 NME1-NME2 NME1 SF3B6 RPS7 RFC1 NAT10 FAM228B SUMF2 PKP4 AARS2 VPS33A TTPAL SOS1 PTPRN GINS3 FBXO4 RPL31
RANBP2 MARCHF4 AP3S2 ATIC C7orf25 C14orf119 ACIN1 WDR36 PGRMC2 SNRPB2 GOT2 CCNL1 H4C11 TMEM106B PHF1 RSPH3 PCNA SMIM26 DHDDS GCFC2 FLOT1 OPRM1 E2F6 KRABD2 ARL6IP1
FAM177A1 DYNLT2 ERMARD THG1L CCDC138 MARCHF7 MRPL40 MIPOL1 HIRA COPS8 TMA16 PUM2 MRPL44 H4C15 H4C14 ERCC4 RBM45 RMDN2 NCOA5 C6orf136 USP4 WDSUB1 USPL1 HMGB1 EIF2D
IKZF3 TMEM169 TAMM41 PSMD12 PECR HEXA CMTR2 ATRN POLR2J3 ODC1 WTAP SOD2 NFAT5 IQUB FOXJ3 ENO1 PABPN1 SLC25A51 RABL2B CSTF1 AURKA SMARCAL1 RPL5 NBPF1 MRPS23
MRPL27 EME1 THUMPD1 RRN3 MEIS1 SNAPC5 BLOC1S6 ABCB6 MRPL38 FBXO33 SRSF6 ANGPTL8 SCAND1 OPA1 FAM120B EDEM2 COQ9 CIAPIN1 LRP2BP LONP2 HSPE1-MOB4 HSPE1 HSPD1 CTNNB1 ANKRD37
ABCC11 WFDC3 SLC25A21 PSMF1 GTF2H2 DNTTIP1 ZNG1A ATP7B ALG11 PPIL4 STK25 EIF3C ZGPAT PTDSS1 NUS1 MTERF3 ARFRP1 ADAM17 YAE1 PARL KDM1A DDX19A CISD1 ZSWIM7 VARS2
TTC19 TRIP4 TBC1D13 H4C3 ANKAR VGF LDAH G6PC3 DIABLO ANKRD36C ATAT1 WASHC4 KIF16B ATP5F1E UGGT1 MRPL58 CNTRL ZNG1B C5 CPPED1 ALG10B UBE2Q1 TSFM CDK5RAP1 ZC3H10
NKIRAS1 UCKL1 SRP68 PPP4R3B DDX19B CHEK1 CHD8 SMARCD2 SLC44A1 SECISBP2 FITM2 ADPRS SRP54 DNAJC6 ATXN2L USP42 C5orf24 PTPRS NCOA3 MED4 IFT70A SDHAF3 POLE4 ADK VIRMA
PPP1R3C HAPSTR1 ZNF84 SNX6 NECAP2 MCOLN1 GINS1 GGA2 ZNF770 RAB18 KCTD5 HDAC2 EXOSC6 UCHL5 SYNRG RO60 EZH1 TMEM186 PMM2 PIGF NDUFA12 GPN1 GPCPD1 EIF3CL CRIPT
CCDC121 AGMAT LOC112694756 TSLIG3B DUS1L TBCD PHF3 HUS1 HDAC4 EXD1 CHP1 ZNF639 RBBP5 NXF1 MAP1LC3B FUS FBXO31 FAM53C CDC25C PRMT2 MMAA DVL2 RPL10A NUDT15 BUD13
AIP MYH7B MPHOSPH10 MCEE GSS FOXN2 AGPS TEFM PSMD3 KIAA1586 HDDC2 FAABTP SPATC1L SLC30A6 PKIG LTV1 ERN1 EEF2K CEP350 UNC50 OGDHL COA5 MRPL3 GZF1 GORASP2
CRBN COPS7B COMMD1 DSTYK AP5S1 SURF6 ERLIN1 CKLF-CMTM1 CKLF SPOP PLS1 STEAP2 PPP4R3A KNOP1 ARL8B MRTFB GSTA4 ZFP1 SLC39A3 EPRS1 SNF8 RGPD8 RGPD6 RGPD5 KCTD18
G2E3 TMED4 TINF2 SMG1 PRMT5 IMPDH2 FANCL CCDC107 C6orf89 TSGA10 SRSF1 SNX5 SARAF MGME1 DENND6A C2orf15 BRMS1L ABCF1 SLX1B SLX1A KLHL12 GOPC CYP20A1 CRYBG3 CERS6
BOLA2B BOLA2-SMG1P6 BOLA2 ATF2 MTHFS MRPS31 UGDH EIF2S2 ZNF721 TATDN3 PIGG NSL1 FILIP1L VSNL1 CEP192 ACTR3 STK4 MRPS5 BRIX1 THUMPD3 XRN2 LOC100287896 LIPT2 DHRS13 MTRFR
TASP1 SEC23A ITFG2 HM13 CDK4 ZBTB40 ZNF248 POLR1H FAN1 CCDC150 TAP2 NOB1 GTF2H2C DPH6 CPSF1 CHRM4 PDHB HPS5 GTF2H1 FAM149B1 ECD RMND5A NME6 LDHA CEP295
ATP5MJ ASCC1 ANAPC16 STX18 SST MAPK1IP1L URGCP UBE2D4 PPM1D PPARD COG7 WDR45B UBR4 TRIM26 TMEM101 SPAG16 SDR39U1 POLR1B ESCO1 ASXL1 AGL ROMO1 PLD6 NFS1 IDH3B
ANKEF1 ACYP2 TSN RNF141 EPM2A POMZP3 MED31 DRG2 C17orf100 TRMT6 SCGN PTPN4 NAPB MCM8 EXOC2 BOD1L1 THUMPD2 TAOK2 NUP214 NDUFA10 METTL5 ERLEC1 ERCC6L2 DUS2 DDX28
C16orf46 BCL7B ASCC3 ASB3 ZC3H15 RUVBL1 RSRC1 PCMTD2 EFCAB13 EEFSEC DNAJC10 NANP FAM162A MIX23 BAIAP2 TRPC4AP NET1 ZNF219 PHOSPHO2 CFAP210 SNRPE POLDIP3 GNPNAT1 TP53I3 TMEM217
TBC1D22B SNX17 EIF2B4 DCP1B CYB5R4 CBX1 CALM1 ZCCHC3 TANK SLC25A10 LRRFIP2 DCAF10 CZIB TSEN15 MTIF2 IFT52 GMNN SAYSD1 MRPL45 ANKRD36B AHI1 UBXN4 TMEM167B PYGB NCBP2AS2
NCBP2 MPHOSPH6 KIF15 KIAA1143 GTF2H2C_2 SLC12A5 CCT4 TRMU SSBP1 SGF29 SF3B5 COX18 AMZ2 VRK2 VPS29 TACO1 SCAP RPL37 RBL1 RAD9B PSMD9 HPD ECI1 BBS5 ALG1
SMC5 PTGES3 NOP2 NDUFAF6 MORN2 H3C3 DHX57 C10orf88 SRSF11 LRRC40 TPM1 RNMT PPP2R3B MIA2 MIMS1 DDX46 ZNF391 USP37 FZD5 CNOT9 CCDC34 ZNF501 PRKAB2 CHD1L ZNF165
YTHDF1 THAP5 RNASEH1 PPP1CB OXA1L FRA10AC1 ERCC5 DNAJB9 CRNKL1 CFAP61 VTA1 TMEM179 RPS3A NMBR MAPK8 VPS25 IFT70B MARVELD2 HNRNPD CFL2 CD320 PIGBOS1 PIGB BIRC6 ARFGAP3
UCP2 RPS8 PDE1C ARID2 TAF1B RPL37A HERPUD1 TCIRG1 STAM2 RIOK1 LSM2 CAGE1 RRP1B NAGK HSF2BP EIF2B3 EFHC1 ACBD6 AAR2 ZC3H6 WASHC1 VPS72 RPS6 PTCD1 NFE2L2
CPSF4 TTLL4 CALCOCO1 WASHC2A RBKS PMVK HMGA1 BABAM2 ATR ANO10 ABHD5 TDRD7 SLC35F5 SGO2 RLF PA2G4 METTL8 GATAD2A DEF6 DCAF17 CCT2 CCDC43 TRIM27 TMEM208 STEAP1
SEZ6 FBXL9P STAU1 SNAP47 JMJD4 HAAO DDX27 PGBD5 MANBAL GDAP1L1 F7 THOC3 STMP1 NUP54 B3GAT2 RPL15 PPME1 C2CD3 XRCC5 TTC23L TBC1D19 TSLIG3A SLC35E2A SCAF11 RPS15
MTHFSD MNAT1 MAGOHB SLC33A1 RRM1 RHOT2 GCA TAF2 SLC25A32 RPS24 PCBD2 NT5DC1 HS1BP3 GAN EFHD1 DCAF13 CDC6 PEX39 ATG7 VPS16 PDCD2 PCED1A MMADHC ITGB1 GOSR2
SRD5A3 PIP4P1 LOC110384692 COQ10A CAMLG C4B_2 C4B C4A SPNS1 IFT38 CCDC86 APPBP2 WDR27 SNX14 RBBP6 PREPL H2BC13 H2AC13 CAMKMT C6orf120 ANKRD31 RSL1D1 OXSM NGLY1 MRM3
MACROH2A1 GLOD4 COPS7A ANKRD46 ZNF410 XPO5 TIGD6 RBBP9 POLH HSBP1 HMGXB3 GTPBP8 CUL5 CHORDC1 CEP126 AGGF1 ABT1 TSPAN10 TRMO TAF9B NPLOC4 GRIA2 GOLGA1 ATP6V1C1 VMAC
SERF1B SERF1A SCNN1G PMS1 ORMDL1 NOP14 NDUFA11 GRK4 CUL7 ARL5A AHCY SLX9 ERLIN2 XRN1 TUBA1B SRFBP1 NHEJ1 CCNI BIRC3 ALDH3A2 PCYOX1 KANSL3 CFAP20 WRNIP1 SEPTIN2
SCOC NFU1 KIFC1 HDLBP H1-2 GBE1 VPS28 SEC11A NOP9 MRPL24 LARP1B EXD2 DHRS1 CCDC83 RPS13 RPF2 RAB1A PIP4P2 LRRCC1 KHK FAAP20 COIL APPL2 TMEM18 LOC101928764
KDM3A KCTD13 GLS2 FAAH DLGAP4 CHMP7 CALCOCO2 ZNF599 TRAPPC3 KIAA0319 FANCI ADSL ZNF451 VPS52 TBC1D32 RPS18 NOL11 MBIP CAPRIN2 ZSCAN30 ZNF133 TOR1A SRPK1 RMND1 PBLD
PAFAH2 NDUFC2-KCTD14 NDUFC2 NCKAP1 MSL2 HSPA1B HNRNPH3 CLEC16A CBFA2T2 BMS1 DCPH1 ZNF292 ZC3H14 UBA52 TIPIN RNF43 NUP153 H1-4 DTNBP1 CTDP1 ACOX3 TMEM237 SRSF7 PYROXD1 PDIA5
MRPL16 H2BC17 H2AC17 EIF1 EEF1AKMT4-ECE2 EEF1AKMT4 ASF1A ALG3 ZNF184 VAPB TOB2 TNFRSF21 PRKAG1 MVK MKS1 CCN2 AKAP10 UNC13B TRIM33 TM2D1 SPAG4 SAR1B RRP9 RPS6KB2 PDRG1
PARP3 NDUFB6 MRS2 ITSN2 CDCA7 APOA2 WDR4 UBQLN1 TTC4 SLC25A40 SCAF8 NOC4L METTL1 IL1RAP EEF1AKMT3 EEA1 DDX51 DBF4 ZSCAN25 ZNF622 ZMPSTE24 TRIB1 RPL27 PPP1R11 PNPT1
PNPO PIGH NDUFAB1 MATCAP2 FAM110A EBAG9 CDC16 TXNDC11 TMEM181 SNRPC SKP1 RPS15A PCNX4 FIGNL1 DBI C2orf76 XRRA1 SPCS2 SMPD3 RAB11A PDE8A NEK9 MTHFD2L MAZ LATS1
